maturity-onset diabetes of the young type 1
Danio rerio, Alliance of Genome Resources disease annotations

A maturity-onset diabetes of the young that has material basis in mutation in the HNF4A gene on chromosome 20.

Identifier: DOID:0111099
Synonyms: Diabetes Mellitus Type 2; Mild Juvenile Diabetes Mellitus; MODY1; MODY, Type 1
Parent terms: is a maturity-onset diabetes of the young
Evidence codes: IEA electronic annotation

Associated genes (2):
- hnf4a (hepatocyte nuclear factor 4, alpha): implicated via orthology, IEA based on HNF4A (Hsa), Hnf4 (Dme), Hnf4a (Mmu)
- hnf4b (hepatic nuclear factor 4, beta): implicated via orthology, IEA based on Hnf4 (Dme)
